ZNF2 (zinc finger protein 2)
Homo sapiens, ChEA3 tissue library, upper GI

Content: genes co-expressed with the factor in samples of this tissue

Co-expressed genes (300):
RP11-446P9.1 OR8B1P FFAR1 NOP56P3 PARP4P2 HMGB1P24 SMIM45 ANKRD31 RPL12P1 PLIN1 FOLH1B BBS12 RP11-566K19.8 GGA1 CWC25 MN1 TMA7 ZNF322 HNRNPA3P9 MS4A15 TBK1 RPL12P2 ADAMTSL1 OTUB1 NHS
NANOGNBP3 HSD17B14 POGZ OTUD5 HSD17B7 KYAT1 RP11-512F24.1 RP11-57C13.5 ST8SIA4 RP11-254B13.4 GPS2 PARP16 AC068533.7 KLHL12 SDK2 RP11-3K24.1 DNMT1 FAM186A PGM5P2 DCAF4 YPEL5P2 CYGB MAP3K15 RPL26 YIPF1
DDX41 HMGCLL1 RP11-686D22.7 ARX HYCC1 FNDC5 GTF3A ZNF99 MYL10 MFSD6L AC016894.1 RPL21P123 GLCCI1 RP11-747I9.1 SPACA1 CYP26B1 AP4B1 ZBTB34 CTD-2015H6.2 LEO1 FAM209A SLC13A4 BTF3P7 RP1-223H12.5 GMCL1
PSMG1 RP11-844P9.2 AC111200.2 ZNF345 APELA LCOR TMEM116 MTIF3 TENM1 SPRYD4 LOXL3 COQ5 XKR8 PTPN4 DDT ADAMTS18 ZNF574 FAM114A2 PCDHB12 CACNA2D2 RP11-345J13.1 RPL23AP59 CHSY1 ARHGAP42 ZNF747
ASMTL ZBTB39 ZNF286A RP11-572P18.1 KCNH5 INSYN2A TMED11P PHKA2 TTBK1 TERF1 PSMA7 ZC3H12C COL21A1 RP11-161H23.8 ZNF630 PIGT RP3-406A7.3 C1orf50 COMMD3 POU5F1B NLGN4Y MTX2 PHB1P19 NGRN IMMP1LP1
APH1B RP11-368M16.3 COMMD3-BMI1 HMGN1P10 PARP6 RPL23AP61 AC090960.1 ELOCP3 RP11-56H16.1 FARS2 RP11-347H15.5 MTND4LP5 CDH2 SRRD CTD-2206N4.4 RPL23AP85 PLAG1 RP11-570G20.1 CTPS2 PFN1P6 ZNF554 NECAP2 FMNL3 HMGB1P28 TESK2
RAD51AP2 LTBP4 FBLN7 POLB SLC6A9 RP11-139K1.2 FDXACB1 YTHDF2P1 TMEM201 YLPM1 DNM1 AC130464.1 UBE2V2 CXADRP3 SOAT1 TBP CYB5R1 DACH2 ADAMTS10 TMEM126A FBXO25 TM2D3 TPT1P5 USP37 RBM34
ASB16 RPL18AP7 SGCE RPS26 SRSF10 RHOQP1 ZNF175 POGLUT1 GGH GOLGA8Q PCDH18 ZNF132 CCDC171 PAPSS1 BNIP3P37 CCT6A3P TMEM130 POC1B RP11-366M4.17 CYB5R2 LRRC55 TMEM109 CLEC3A MTCO1P15 TGDS
AC013474.4 PFN1P8 ZFX CCDC22 ARSB TUBGCP4 LPAR6 NEU1 BTF3 RTN4R RP11-403N16.5 ZSCAN12 ZFP1 IL15 RIPOR2 SNRPGP14 FADS1 EIF4A2P3 ZNF654 FAM156B NHLRC2 NSF HNRNPA1L3 PLA2G4D BCKDK
SLC5A2 AC011742.3 CHCHD2P3 MAGEH1 MCOLN2 AMOT FGD1 MTRF1LP1 RP11-348H3.2 HAUS6 MUSK TUBBP9 GNAQP1 IMMT MEI4 CNEP1R1 IARS2P1 RP11-12M9.3 GPRASP3 ZWILCH AC000374.1 APLP1 RP11-687F6.4 TIMP2 MORF4
SYCP3 RP11-15B17.2 NSL1 LARP1BP1 GADL1 ARL6IP1P2 RP11-715L17.1 EIF4EP5 RP11-324F21.1 MTND2P32 UBN2 ZNF449 HAPLN4 PCNX4 RP11-442P12.2 ZNF781 RP11-149F8.3 CIROZ MSS51 RP3-486D24.1 MOK PEG3 RAI14 SLC60A2 LRP12
TMEM151B PEX10 RNFT2 RP11-269G24.8 RP1-140K8.2 RP5-1092L12.2 IZUMO1 POLR1B MRC2 IVD GPR62 RPS2P35 EIF2B2 IBSP RAP1GDS1 RPL17P20 TXLNA KCNMB2 DNAAF9 NPAS3 RP11-536C10.1 CCR10 PTGFRN RP11-804M7.1 MRPS18C
